Organism: Homo sapiens
Source: Alliance of Genome Resources disease annotations
Evidence codes: IAGP association of genotype and phenotype; IEP expression pattern

Associated genes (2):
- HLA-B (major histocompatibility complex, class I, B): implicated, IAGP PMID:3341436
- IL2 (interleukin 2): marker, IEP PMID:21570674

Disease: birdshot chorioretinopathy
A posterior uveitis characterized by multiple small, hypopigmented, cream-colored choroidal lesions scattered symmetrically in the fundus primarily around the optic disc that presents in patients as blurred vision, floaters, photopsia, scotoma and nyctalopia.
Identifier: DOID:0111079
Synonyms: birdshot chorioretinitis; birdshot retinochoroiditis; birdshot retinochoroidopathy; BSCR; vitiliginous choroiditis
Parent terms: is a chorioretinitis; is a White Dot Syndromes
